miR-182-5p
Homo sapiens, TargetScan Human 7.2

Method: predicted from conserved seed matches in 3' UTRs; 8mer sites are usually the strongest, then 7mer-m8 and 7mer-A1

Predicted targets whose best site is 7mer-a1 (472):
ABCA2, AC012215.1, ACER2, ADAM19, ADAT2, ADGRA2, ADGRB3, ADK, AGO4, AHR, AK3, AMOTL2, ANKIB1, ANKRD27, ANKRD52, ANP32B, ANTXR2, AP5M1, APPL1, ARFGEF3, ARHGAP29, ARHGAP6, ARID3A, ARID4A, ARL4C,
ASPNAT, ASTN1, ATG16L1, ATG7, ATXN1L, ATXN3, AZIN1, B4GALNT1, BCAT2, BCL2, BICD2, BMP2K, BORCS7, BRPF3, BRWD1, BRWD3, C1GALT1, C1orf198, C2orf69, C8orf44-SGK3, CACNA1B, CACNA2D1, CACNA2D2, CADM1, CALCR,
CAMK2N1, CAMKK2, CASP2, CASTOR2, CBLN4, CBX2, CC2D2B, CCDC144A, CCDC50, CCDC88A, CCDC92, CCND2, CCND3, CD164, CDC37, CDC42BPG, CDH20, CDH7, CDK1, CDK18, CELSR1, CENPP, CEP170B, CEP41, CEP85L,
CERS2, CGGBP1, CHST1, CHST10, CLIC5, CMTM7, CNIH4, CNNM2, CNOT6L, COG3, COL13A1, CPEB1, CREB3L2, CREG2, CRKL, CROT, CSRNP3, CTDP1, CTDSP1, CYRIB, DAAM1, DAB2IP, DDAH1, DDHD1, DENND2C,
DEPDC1, DEPTOR, DGCR2, DHCR24, DHX36, DIXDC1, DLEU1, DLGAP2, DMRT3, DNAAF9, DNAL1, DOCK4, DPY19L3, DUSP22, EEA1, EI24, EIF2S1, EIF3J, EIF4EBP2, ELAPOR1, EML5, EP300, EPB41L4B, EPHA3, ERBB4,
ERLIN1, ESRRG, ESYT1, ETF1, ETNK2, ETV3, EVI5L, F13A1, FAM110B, FAM13A, FAM216A, FAM222B, FAM53C, FAM8A1, FARP1, FBXO33, FBXO41, FEM1B, FGF14, FHL1, FN1, FOXK2, FOXO1, FOXP2, FOXQ1,
FRMD4A, FRMD5, FST, FUT9, FYCO1, FYTTD1, GAD2, GALNT2, GAN, GAPVD1, GCC1, GCNT1, GDNF, GID4, GNAI3, GNE, GPHN, GPR135, GPR22, GPR6, GPRASP2, GPRC5A, GPRIN3, GRB2, GRHL2,
GRIA1, GRID1, GRIK4, GTPBP1, HAS2, HDAC7, HECW2, HES1, HOOK3, HSPA13, ILRUN, INIP, INSIG2, IPO9, IRF6, ITPR1, JADE2, JMJD1C, KAT7, KCNH5, KCNJ13, KCNJ14, KCNK10, KCTD7, KDM6A,
KIF5A, KLHDC10, KLHL18, KLHL2, KLHL38, KLHL7, KLHL8, KPNB1, LAMC1, LCOR, LDLRAP1, LGI1, LINC02453, LIPG, LMOD1, LRCH2, LRIG2, LRRC4, LUZP1, MACIR, MAF, MAGEL2, MAP3K3, MAP4K2, MAPRE1,
MARCHF3, MCTP2, MED14, METTL8, MGAT5, MIGA1, MORF4L1, MPP1, MRAS, MTDH, MYB, MYO9A, NAGPA, NAMPT, NDNF, NDRG1, NEXMIF, NHLRC3, NIPA1, NIPBL, NKAPL, NLGN2, NOP9, NOVA2, NPTX2,
NR4A3, NSG1, NSG2, NTN4, NUP37, NUS1, OGDH, OGT, OXSR1, PACS2, PAIP1, PAN3, PAQR5, PAX6, PCARE, PCDH10, PCGF5, PCSK5, PDE7B, PDGFRA, PFN1, PGAP4, PGRMC2, PHAF1, PHF20L1,
PHF21B, PHIP, PHLDB1, PHYHIPL, PIAS1, PIK3R1, PLCB4, PLCE1, PLCG1, PLEKHA8, PLEKHM1, PLOD2, PLPPR4, PLXNA3, POLH, POLR3G, POU4F1, PPP1R11, PPP1R12A, PPP1R9B, PPP3CA, PRC1, PRDM16, PRKACA, PRKAR1A,
PRKCE, PRR11, PRR3, PRRT3, PSME4, PTCHD1, PTGER3, PTGR3, PTP4A1, PTPRN2, RAB11FIP5, RAB21, RAB23, RAB35, RAB9B, RABIF, RAD23B, RAD51, RALB, RALGPS1, RAPGEF4, RAVER2, RBM48, RCAN3, RCC2,
REEP1, REPS2, REV1, RFTN1, RHOQ, RHPN2, RICTOR, RND3, RNF130, RNF183, RPH3A, RPL36A-HNRNPH2, RPS6KA6, RSU1, RTL6, RUNDC3B, RWDD4, S1PR1, S1PR2, SAP30L, SBDS, SCN1A, SCN2A, SCN3A, SCN9A,
SCUBE3, SDC2, SEMA5A, SGK3, SH3BGRL3, SH3BP5, SH3KBP1, SH3PXD2B, SIK1, SIK2, SINHCAF, SLC16A9, SLC1A1, SLC22A23, SLC25A16, SLC26A9, SLC33A1, SLC35A1, SLC35A2, SLC35G1, SLC39A1, SLC39A13, SLC6A6, SLC6A9, SLC7A8,
SLC8A1, SLC9A2, SLFN12, SMAD7, SMCR8, SNX17, SOS1, SOX5, SOX6, SPAST, SPEN, SPIN1, SPRY3, SPTSSB, ST3GAL2, ST6GALNAC3, STAG1, STAM2, STK17B, STK35, STMND1, SYNE2, SYNGR2, TAF4, TAF4B,
TAOK1, TARBP1, TBL1X, TBR1, TBX1, TCF19, TCF7L2, TEAD1, TFAP2B, TIAM1, TLN1, TMED2, TMEM127, TMEM170B, TMEM178B, TMEM198, TMEM218, TMEM86A, TNKS2, TNRC6A, TNS3, TOX, TOX2, TP73, TPD52,
TRIB3, TRIM71, TRIO, TRMT1L, TSKU, TSPAN14, TSPAN4, TTYH3, TUBD1, TUT4, UBE2D4, UBE2K, UBE2L3, UNC13C, UNC5D, UPRT, UQCC6, USP15, USP5, USP6, VANGL2, VAT1, VCL, VSIR, WDR82,
WHAMM, WNK2, XKR4, YES1, YIPF4, YWHAE, ZBTB40, ZBTB41, ZBTB6, ZC2HC1C, ZCCHC3, ZDHHC5, ZFAND5, ZFP36L2, ZHX1, ZHX2, ZIC2, ZIC3, ZNF189, ZNF398, ZNF496, ZNF532

Predicted targets whose best site is 7mer-m8 (309):
ABCD2, ABCE1, ABL2, ABLIM1, ABTB3, AC003102.1, ACAA2, ACTR2, ADAM10, ADGRL3, AGAP9, AK5, AL590483.1, ALG9, AMMECR1L, ANGPTL1, ANK3, ANKHD1-EIF4EBP3, ANXA11, APLN, APOB, ARHGEF12, ARMC1, ASCC1, ATP1B3,
ATXN7, BABAM2, BAG4, BCL11B, BDNF, BHLHE22, BHLHE41, BMPER, BOD1L2, C2CD2, C2orf68, C2orf72, C9orf72, CA10, CALN1, CAPN7, CASD1, CBX7, CCDC117, CCN4, CD47, CDC27, CDS2, CELF1, CELF2,
CHL1, CHST11, CITED2, CLCN6, CLEC2D, CLLU1, CLSTN2, CNN3, CNNM3, CNPY3, CNR1, CRACD, CRTC1, CSE1L, CYCS, DCAF12, DCX, DDTL, DERL1, DNAJB9, DOHH, DST, DTD2, DTNBP1, DUSP1,
DYNC1I1, DYRK1A, EFNA5, EIF3A, EIF4EBP3, EIF5A2, ENSG00000249967, EPHA7, ERC1, EVX2, EXT1, FAM107A, FBN1, FBXW11, FBXW7, FEM1C, FHIP2B, FKBP15, FNBP1L, FOXN2, GABBR1, GLRX2, GPR173, GRAMD1B, GRID2,
GRIK3, GRM5, GRPEL2, GSPT1, GUCY1A2, HMCN1, HMGCLL1, HSDL1, IER5L, IFFO2, IGF2BP1, IGSF10, IL5RA, INPP4A, INSIG1, INSL5, IQSEC2, IRF2BPL, IVNS1ABP, JAZF1, KCMF1, KCNA2, KCNMB2, KCTD16, KDM2B,
KDM5A, KIAA1549, KIF3B, KLF15, KLHL13, KLHL28, KLHL31, KLHL9, KPNA1, LASP1, LCA5, LIMCH1, LIN28A, LINC01619, LMCD1, LRP12, LRP1B, LRRC7, LRRC8C, MAP1LC3B, MAPK1IP1L, MAPRE2, MCFD2, MCMBP, MEIS2,
MMD, MOB3B, MORC3, MSL2, MTARC1, MYD88, MYO1C, MYO1D, MYRIP, MYT1L, NABP1, NECTIN3, NFASC, NMT1, NMT2, NRCAM, NRF1, NRSN1, NSD1, NTNG1, NUDCD2, NUDT3, NUP50, NXT2, OCRL,
ONECUT2, OPHN1, PABIR1, PAFAH1B2, PARPBP, PBX3, PCGF3, PDE11A, PDE7A, PDK3, PDZD4, PHF20, PHF21A, PIP5K1B, PIRT, PLAG1, PLEKHG3, PNISR, PNPLA4, POMGNT1, POU3F3, PPP1R12B, PPP1R13B, PPP1R2, PPP1R3D,
PPP1R9A, PPP3R2, PRDM1, PRKAR2A, PRKD1, PRP4K, PRR14L, PRRX1, PRUNE2, PTAR1, QSER1, RAB22A, RAB2A, RAB3B, RAB3C, RALGAPB, RALGDS, RIMS3, RMND5A, RNF144B, RNF207, RNF4, RNF44, ROCK1, RRAGD,
RTN4, SALL4, SAMD12, SAMD4A, SAR1B, SATB2, SCRT1, SDC1, SEPTIN7, SESN3, SF3B3, SGMS1, SGMS2, SGO1, SHANK2, SHOC2, SHOX, SHROOM4, SIRAL2, SKAP2, SKIL, SLC18A2, SLC30A1, SLC4A1, SLC4A7,
SMG5, SOCS5, SOCS7, SORT1, SOWAHB, SOX11, SOX2, SPATS2L, SPRTN, SPRY4, SPSB4, SPTBN2, SREK1, SS18L1, STARD13, STK17A, STK38, STOX2, SWAP70, SYPL1, TAT, TCP11L2, TEX2, THAP1, THBS1,
TLCD2, TMEM41A, TMEM68, TMOD2, TNPO1, TOB1, TOPBP1, TPST2, TRIM8, TRIQK, TRPC4AP, TTBK2, TTC39A, TXNL1, TXNRD1, UBE2R2, UBE3C, UBXN10, UBXN7, UCK2, UNC13A, USP24, USP36, UTP25, VAV2,
WDR5, XPR1, YAF2, ZBTB8A, ZC3H15, ZEB2, ZMPSTE24, ZNF292, ZNF827

Predicted targets whose best site is 8mer (548):
AAK1, ABHD13, ABHD17B, AC079210.1, ACADSB, ACER3, ACVR1, ADAM22, ADAMTS18, ADCY2, ADCY6, ADD3, ADGRL1, ADGRL2, ADRA2C, AEBP2, AF196779.12, AGMAT, AGO1, AGO3, AHCYL1, AJUBA, ALDH6A1, AMN1, ANKRD44,
ANLN, AP3M1, APBA2, ARCN1, AREL1, ARF4, ARHGDIA, ARHGEF3, ARID2, ARRDC3, AS3MT, ASAP1, ASXL3, ATAD2B, ATF7IP, ATOH8, ATP8A1, ATP8A2, ATP9A, ATXN1, AVPI1, B3GALT1, BACE2, BACH2, BCL10,
BCL2L12, BCL2L13, BICD1, BMPR1B, BNC2, BNIP3, BOD1L1, BPNT2, BPTF, BRMS1L, CACNB4, CADM2, CAMSAP2, CAPN5, CBARP, CBFA2T3, CBR4, CCDC177, CCNJ, CCNY, CCSER1, CD2AP, CD96, CDC42BPA, CDC73,
CDK6, CEBPA, CELF6, CEP128, CEP250, CEP76, CEP83, CERS6, CFAP418, CFL1, CHAMP1, CHIC1, CHMP1A, CHMP1B, CHMP2B, CHMP7, CIAPIN1, CLCN5, CLOCK, CLPTM1L, CNGA3, CNOT2, CNOT6, CNTN1, COL25A1,
COL4A4, COL5A1, COPS5, CORO1C, CREB1, CREB3L1, CRISP3, CRISPLD2, CTDSP2, CTTN, CUL5, CYB561, CYB5B, CYLD, CYP1B1, DAB1, DAZAP2, DCBLD1, DCP2, DCPH1, DCUN1D1, DCUN1D3, DDI2, DENND5B, DENND6A,
DENR, DICER1, DKK2, DMXL1, DOCK11, DOCK9, DOK4, DONSON, DR1, DRGX, DSCAM, DSG2, DYNC1LI2, DYRK2, EBF1, EBF3, EDNRB, EFNB2, EGLN1, EGR3, EIF2AK2, EIF3H, EIF5, ELAPOR2, ELAVL2,
ELAVL4, ELL, ELL2, ELMO1, ENSG00000262660, ENSG00000273217, ENY2, EOMES, EPAS1, EPHB1, EPHX3, ERG, ESCO1, EVI5, EYA3, FAM133A, FAM151B, FAM167A, FAM168A, FAM171A1, FAM78A, FAM91A1, FAT3, FBXL4, FBXO27,
FBXO42, FGD4, FGF9, FIGN, FLJ00388, FLNB, FLOT1, FMR1, FNBP1, FNDC3B, FOSL2, FOXF2, FOXN3, FOXO3, FOXRED2, FRS2, FXR1, FZD3, GABRB1, GATA6, GCNT4, GDF6, GIT2, GJA3, GJC1,
GK, GLB1L, GLRA3, GMFB, GMPS, GNA13, GNAQ, GPATCH2, GPC1, GPR158, GPR85, GXYLT1, H2BC9, H6PD, HBEGF, HDAC2, HDAC9, HHIP, HIF1AN, HNF4A, HOXA10-HOXA9, HOXA9, HSBP1, HYCC2, IGDCC3,
IGF1R, IGSF3, IKZF1, IKZF3, IMPG2, INO80D, INTS6, IRS4, ISL1, ITGB8, JAKMIP2, KCNC3, KCNJ5, KCNJ6, KCNN3, KCTD2, KDELR1, KHDC4, KIAA0087, KIAA0513, KIAA1217, KIF19, KIF26A, KLF13, KLF7,
KMT2A, KPNA3, KTN1, L1CAM, LARP1, LDB3, LHX1, LHX3, LIMS1, LMTK1, LMTK2, LPP, LRP10, LSM14A, MAGI1, MAK, MAN1A2, MAP1B, MAP2K6, MBLAC2, MBNL2, MCM9, ME2, MECOM, MED1,
MED12L, MEF2C, MEF2D, MEOX1, MET, MFAP3, MINDY3, MISP, MITF, MLLT1, MLX, MMP16, MOB1B, MRM2, MRTFB, MTCH2, MTERF3, MTSS1, MTURN, MYADM, MYO19, N4BP1, NAP1L1, NCALD, NCKAP1,
NCOA4, NF1, NFIC, NFX1, NHS, NID1, NKX2-2, NNMT, NPTX1, NRN1, NSD2, NT5DC3, NUAK1, NUDT21, NUFIP2, NUMB, OAS2, OGFRL1, ONECUT3, ORC5, OSBPL10, OSBPL2, OTC, OTUD6B, PABPC1L2A,
PABPC1L2B, PAFAH1B1, PAIP2, PALLD, PAN2, PANK3, PAPPA, PARM1, PAX5, PBX2, PC, PCDH18, PCDH8, PCMT1, PCMTD1, PCNX1, PDE4D, PDK4, PDPN, PDXDC1, PDZD2, PDZD8, PEG10, PFKM, PHF12,
PHF13, PIK3AP1, PKN2, PLCL1, PLD1, PLEKHA7, POLR1F, POU2F1, PP13439, PPFIBP2, PPIL1, PPIL6, PPM1A, PPM1F, PPM1L, PPP1R13L, PPP1R1C, PPP3R1, PPP4R2, PRAF2, PREPL, PRKAA2, PRKACB, PRPS2, PRRG3,
PTPN4, PTPRG, PURA, PYGO2, QKI, RAB10, RAB19, RAB27A, RAB3GAP2, RAB6B, RAC1, RACK1, RALGPS2, RAPGEF5, RAPGEF6, RARG, RASA1, RASA2, RBM5, RD3, RDX, RECK, RETREG1, RGS17, RGS5,
RGS7BP, RHD, RHOBTB1, RHOJ, RIMBP2, RIMKLA, RNF152, RNF208, RNF217, RNF222, RPRD1B, RTTN, S100PBP, SAMTOR, SC5D, SCARB2, SCML4, SCN8A, SELENOI, SEMA6D, SEPHS1, SEPTIN9, SESN2, SETD7, SEZ6L2,
SFXN5, SH3BGRL, SH3BGRL2, SH3BP4, SH3GLB2, SH3RF2, SHC4, SLAIN2, SLC1A2, SLC23A2, SLC24A2, SLC25A51, SLC2A8, SLC30A10, SLC30A7, SLC30A9, SLC35B4, SLC35C1, SLC39A9, SLC43A2, SLC44A2, SLC4A8, SLC7A14, SLCO3A1, SLITRK4,
SMAD1, SMARCA5, SMIM13, SNAP23, SNX22, SNX30, SNX4, SP3, SPAG1, SPATA13, SPCS1, SPIN3, SPPL2A, SRSF6, SSH1, ST8SIA1, STUM, SV2C, SYNCRIP, TACC1, TAF15, TAPT1, TBC1D12, TBXA2R, TECTB,
TENM4, TGFBR2, THBS2, TMEM106A, TMEM115, TMEM145, TMEM150C, TMEM231, TMEM245, TMEM47, TMEM50B, TMEM67, TMOD1, TNFAIP8, TNFSF11, TNS1, TOX3, TP53INP1, TP53INP2, TRABD2B, TRIM37, TRIM52, TRIM66, TSHR, TSNAX,
TSPAN9, U2SURP, UBASH3B, UBE2F, UBE2Q2, UBE2W, UNKL, USP13, USP6NL, VAMP3, VAT1L, VEZT, VGLL3, VLDLR, VPS26B, VPS53, WASF2, WASL, WDR45, WDR47, WDR76, WHR1, WIPF1, WIPI2, WNT2B,
WSB1, WWC2, YWHAG, ZBED3, ZBTB20, ZBTB37, ZBTB7A, ZC3H6, ZCCHC14, ZFAND4, ZFC3H1, ZFP3, ZFP30, ZFP36L1, ZHX3, ZNF24, ZNF280B, ZNF451, ZNF697, ZNF704, ZNF706, ZNRF1, ZZEF1
